Organism: Homo sapiens
Source: Harmonizome dataset Pathway Commons Protein-Protein Interactions
Set type: interacting protein
Association: protein-protein associations from low-throughput or high-throughput protein-protein interaction data
Measurement: association by data aggregation

Genes (151):
E2F3, CDK5R1, HSPA4, CDK2, HNRNPA2B1, RUNX1, CDKL3, EZH2, ACTN4, USP26, SOX5, RBM23, ZEB1, CDKN1A, ELAVL1, HSP90AA1, SRSF2, CCND2, PCNA, NIPBL, E2F4, MCM6, SRSF12, NFATC3, CNOT7,
E2F5, SSBP2, MEF2D, PML, MYL12A, CDKN2C, PDCD6, TUBA1C, HSPA8, ABI2, RUVBL2, MCM10, PPP2CA, ZNF823, POGZ, CCNA2, GAPDH, TRAK1, CBY1, EPHA3, EBF4, TRA2B, CDKN2D, ANKRD12, SYNPO2,
UBE4B, DDIT3, SOX10, SNIP1, CCNE1, TPX2, MAX, FOXM1, ZNF335, SORBS1, ELOA2, PPHLN1, CDK7, ZFP36, CDC6, SNRPA, DMBT1, TUBA1A, SRSF1, BCL11A, TUBB4B, MLLT3, SENP3, ISL1, AMY2A,
TUBB, EEF2, CDC37, SUV39H1, PPARGC1A, HSPA9, TRAP1, KLF10, ACLY, VGLL4, KIF26B, MNAT1, CCND1, SIRT1, ATXN1, TJP2, SRSF7, HSP90AB1, RBL2, CCNH, HDAC1, TGFBR1, MYC, NUMA1, MSL3,
MCM2, CLASRP, PIGR, LPIN1, TRA2A, UBC, ZNF174, CDKN2A, SLBP, ELK1, HNRNPC, SNRPB, FBXO7, TFDP1, ATF6B, ACTB, NPM1, SRSF11, RB1, UHRF2, PRX, ABI1, EIF4ENIF1, FOXO3, CDK4,
CDKN2B, H1-1, CTNNB1, CCND3, RIN2, E2F2, ACTG1, HSF1, CASC3, N4BP1, MZF1, MMRN1, DEDD2, RBL1, PPM1B, TFDP2, CELF1, CDKN1B, ZNF101, AR, ZMYM3, UCHL1, ZSCAN1, WDR33, MTR,
E2F1

Set: CDK6
cyclin-dependent kinase 6. The protein encoded by this gene is a member of the cyclin-dependent protein kinase (CDK) family. CDK family members are highly similar to the gene products of Saccharomyces cerevisiae cdc28, and Schizosaccharomyces pombe cdc2, and are known to be important regulators of cell cycle progression. This kinase is a catalytic subunit of the protein kinase complex that is important for cell cycle G1 phase progression and G1/S transition. The activity of this kinase first appears in mid-G1 phase, which is controlled by the regulatory subunits including D-type cyclins and members of INK4 family of CDK inhibitors. This kinase, as well as CDK4, has been shown to phosphorylate, and thus regulate the activity of, tumor suppressor protein Rb. Expression of this gene is up-regulated in some types of cancer. Multiple alternatively spliced variants, encoding the same protein, have been identified. [provided by RefSeq, Nov 2009] (NCBI Entrez Gene Database, 1021)
Link: http://www.ncbi.nlm.nih.gov/gene/1021
